# DAND5 (DAN domain BMP antagonist family member 5) (part 1 of 4)

Organism: Homo sapiens
Source: TFLink, small- and large-scale evidence

Targets (12489):
SDHB, INO80E, MBTPS1, LPCAT1, SLIT2, MAP3K12, DUSP12, EXOC3L4, CRYBG2, ANO5, GPR137C, RASSF5, ESS2, MICU1, CCDC138, POLR2G, VLDLR, GTSF1, H2AZ1, RAB1A, TMEM253, METTL1, VGLL4, ITSN1, ZNF667,
EVL, CHAC1, ASAH1, FOXO6, COL1A1, UBL4A, RASA2, ZNF169, FAM3C, MCRIP2, NT5C3A, UBR3, TMPRSS5, RHEB, CD244, ZNF335, CHCHD10, DIXDC1, AJAP1, MUTYH, PAFAH1B2, SLC7A11, SLC25A4, UBAP2, NDRG3,
EAF2, RPF1, UAP1, CASKIN2, DBR1, FABP6, PCNX4, CD300LG, ZFP90, SMAGP, SHOC1, GALNT11, LRP5, KCNB1, VIRMA, C16orf46, LRRC10B, DNASE1, NOPCHAP1, VARS2, EPB41L2, EID3, NMT2, CHMP1B, GPR132,
HIP1, CC2D2A, MED27, ZCCHC7, CIAPIN1, NKX2-8, SLC10A7, SEC23IP, UBR5, GIPC1, CENPA, GPSM1, SOD1, CCDC142, JPH2, DYNLT2B, TFAP2C, ARMH1, WDR43, NUCB2, SDR39U1, WDR35, SOCS7, CDH3, LRP8,
RNF2, CSF2RB, ANXA6, IGHM, CNST, UNG, IFT74, RNF130, H2BC4, NDUFA8, TPM2, CARS2, CCT2, COMMD9, FHOD1, NAP1L3, BAP18, SSBP4, EMP1, KRT18, PTPN4, AP4S1, CST6, BAIAP2L1, SETD2,
SYTL3, RHOV, BSDC1, TUBA1A, TASOR, PSD, TFB1M, CHMP4B, NR2C1, CAPN7, GRIN2D, BSN, KANSL2, RBM20, PLD2, RALGPS2, RNF20, FEV, IL17RA, RP9, ERP44, AACS, SMAD6, AFDN, TSPAN17,
CEP72, TPP2, SACK1G, BBS7, SNTA1, CDCA3, MTMR12, RSPH1, VWDE, ISM1, RABL6, IRF2BP1, COL5A2, MYO1F, PROB1, MMP19, UFD1, RTN4RL1, DNAJC22, XPR1, REPS1, ITPK1, ZNF107, SPATC1L, CUL4B,
COMMD1, PCBP2, AUTS2, CDH1, POLR3F, USP48, KDM3A, SLC66A1, POLE, GAD2, CNOT11, ABCF2, SP110, OVCA2, DGCR6L, REEP4, HLTF, PRKCA, AFF3, NTN1, MTG2, BPNT2, MACC1, TONSL, LINC02961,
TYSND1, FUNDC1, TRMT1L, EPN1, DNAJB1, LIME1, GEMIN7, GTF2B, EOLA2, ZNF790, CDC50A, POLD3, KIF14, SOS1, OBI1, DHX15, PRRT1B, RWDD4, NHEJ1, LARP7, FOXH1, SLC37A1, STT3B, GAK, PSMC4,
PPP1R3C, MOGS, ABAT, FAAP100, PDCL3, SART3, RBM24, ANKRD45, SLC30A7, SP9, GNG11, FABP1, EIF4ENIF1, RPH3AL, TRIP10, STRN, PPIL1, EXOSC4, ARL10, SEC22B, QRSL1, MTBP, VRTN, RCN1, FGF5,
NONO, TMCO1, F2R, PIGT, RCC2, TM2D3, ZSWIM7, CYSTM1, RPP14, SAXO2, APOBEC3B, FKBP15, ENPP3, ATP8B1, MAT2B, IDI1, IBTK, ZNF710, LZTS3, UBQLN2, TMEM79, ZNF416, NCR3LG1, PSMB7, LRRCC1,
SPRED1, PRKCE, PRKAG1, RPL6, ETV7, HDAC5, SLC4A8, CRY1, MTX1, GHRL, RAB3GAP1, PEX7, KCNN4, ZC3H18, FBXL19, PRKCB, TRBJ2-7, FANCC, DRC10, SPATA2L, POLD4, FOXC1, MINDY3, PRX, NBEA,
RTN4RL2, ZNF697, PARP16, TSG101, SEMA4A, SYT17, ANKDD1B, LSM6, FOXK1, FATE1, TELO2, LY75, ZBTB8A, WT1, HNRNPM, RPUSD4, PEX12, MYBPH, RAB21, AFG2A, KIF22, DNAL1, MRE11, TRIML2, C4orf51,
NAAA, ZNF850, LYPD5, HAGHL, PGGT1B, SULF1, SLFN12, LKAAEAR1, NDUFA7, KRT16, GSE1, SND1, THRAP3, ZNF736, TRIT1, FOXO4, DMTF1, PREPL, G3BP2, AP1S3, RASSF9, SSH2, PRORP, TMEM45A, CPSF2,
IFT27, ZBP1, C8orf58, HSPBP1, TYK2, AGT, SNX20, GTF2A2, C11orf24, PAQR4, PRAC1, FYCO1, PECR, PQBP1, AXDND1, MTF1, ABCA5, TRMT6, CAMTA2, CSTB, FGG, CDHR1, SPACA5, TRPC4AP, ITPKA,
CXCR4, FYRD1, ZFP69B, AP4E1, SUMO2, PPP5C, CNGB3, PRRG4, MTHFSD, RCOR3, CHST1, ZSCAN16, KISS1R, IL5RA, SUSD2, PLCB3, AKAP1, RIPOR2, TRAF4, RWDD2A, PRKDC, SMYD4, TNNI3K, SLC49A3, WDR74,
SLC49A4, MMP17, ELAC2, DDX59, UBR2, SH2D6, MACF1, C1GALT1C1, NBPF3, ESYT3, MIX23, TTPA, CCDC171, SNX27, ESRP2, ALDH3A2, MUC5B, MAOA, COL19A1, MNAT1, SLC33A1, SLC25A38, MIIP, OCLN, ANAPC13,
ARHGAP8, RIOK3, PCCB, ARPIN-AP3S2, GTPBP8, JAG1, NKX3-2, ACKR2, SYT1, GFI1, PAPLN, LEMD2, MED10, GADD45A, LIPH, GCHFR, ZNF143, CDK7, PAQR3, PTDSS2, RHPN2, DRC8, POLR2L, ZNF501, SLC5A11,
NAGA, DDX47, ARX, CCND2, BOLA3, LAT, VPS50, TMEM214, MRPL21, KIAA1671, CLDN7, TRAJ47, FLYWCH1, BRAF, MNT, FMNL2, ZNF556, MAT2A, CRTC2, MAST1, ATP1B1, C16orf95, NUDT16L1, DHODH, CHMP4C,
PLG, DRAM2, THSD8, EEFSEC, LBX2, SEC62, TRBV30, GRIN2B, FUOM, UBASH3B, SRFBP1, STK26, RAB3D, VSIG10, PLAAT4, RPN1, SLC36A4, TEX19, RNF40, CEP95, RMC1, FBXO17, GLIS1, ARPC3, DEMA1,
ACACA, KCTD10, CYP4F12, ABI3BP, HEXIM2, L3HYPDH, REV1, SWAP70, ANGPTL8, PHOSPHO1, PCGF3, HINFP, FIS1, PTPRZ1, AGBL4, NARS1, ZNF746, FAM156A, C1orf232, ODAD3, RAB8A, SDHAF4, THOC2, STX10, DHX36,
BLTP1, HSDL1, EDF1, RARS2, CLIP2, STAR, PTGR2, ZNF649, ARPC5, TSPAN19, MTHFS, ZNF564, SLC7A1, C22orf46P, TEX2, ZBTB44, UNC119, PRH1, PCED1B, IGHV3-48, WDR82, FSD1L, MYOM3, PAX5, WDR5B,
CCDC184, TXNDC12, FGGY, F5, WDR76, UBE2G1, ATP5MK, ITPKC, OGFOD3, CCDC85A, FAM89A, KYNU, ITPR3, TBC1D17, DDAH2, KCNH7, FBXW2, BMPR1A, FLOT1, EXOC3L2, MRPS10, PCM1, HDGF, TMEM221, ISG20,
NTMT2, LRRC41, AMD1, SEC63, SMG5, SMARCD2, IL12RB1, CC2D1B, NME9, PPM1E, MAPK12, NLK, GPR37L1, CROT, COMMD8, SSH3, NUP88, ZW10, DYNC2LI1, HGD, RALGAPA2, TFPI2, MGAT2, FLI1, KAT2B,
NDUFB6, RPL19, ZNF830, KDELR3, ZNF395, DIAPH3, PPARA, KMT2C, AVIL, PIK3IP1, CCDC148, KCTD9, GNPNAT1, NCBP2, MAP3K8, CGN, ADGRL1, EXTL2, TOE1, AFAP1L2, NUMBL, CHMP2B, CMC1, RNF152, ZNF45,
CAPN6, CIRBP, DIDO1, CAAP1, PRELP, TNF, CBS, WDR86, CCDC137, TM9SF4, NAMPT, STK11, SDHAF1, CD276, DNAJC21, CHAF1B, KLHL21, GLYAT, CNN2, ZNF652, ATAD2, PIK3C2A, GSTCD, EPHA5, MEP1A,
C3, RPL18A, CDS1, ZFP36L2, PPP4C, MAFK, BCAS3, TMPRSS4, API5, IL27, MTRF1L, NLGN1, MRPL9, RSL24D1, EXOC1L, PLPP5, ACP3, RTL5, FRZB, SWSAP1, E2F8, RPP25, ZFHX4, C21orf91, APBA3,
CCT8, SERTAD3, DNAAF11, BRME1, SAE1, HEY1, EXOSC1, RPP40, CNN3, ADGRG1, ADARB1, KMT2A, KRTAP4-8, SLC45A1, LASP1, TINAG, ZNF8, SHC3, PLOD2, SIRT1, DHX34, ZMYM5, RAD21L1, ZFYVE27, ATG4D,
LAMTOR3, APLP2, MATN3, ZBTB40, TMC8, RBM22, PBK, IFI44, ROGDI, PIN4, ZNF788P, TSHR, AHNAK, FBXL12, FXYD3, NTHL1, ZNF90, RPE, DTYMK, KCNA2, NLN, ARMCX2, REEP2, SLC44A2, MTMR4,
PIM3, SPCS3, VSTM2L, GTF2A1, NOL12, CHST2, LNPEP, GIPC2, SMPD3, CD37, SPDEF, RAD21, OSR1, ERLN, DEPDC5, KPNB1, ZC3HAV1L, ZIC3, CAPN14, SMARCA4, CTBP1, TOPORS, LAPTM4B, TNFRSF1B, H2BC17,
MOCS3, ZNF329, PUDP, STEEP1, KIF20B, FLII, MSRB3, SMURF1, CYP3A4, PROCA1, DIPK2A, TSPYL4, CALHM5, EZH2, DDX41, POLRMT, WTIP, CDCA7L, ASMTL, NEURL1B, ILF2, ZBTB4, NOXO1, ERBB2, HOXD8,
KPNA1, CD164, HSPG2, RERE, C6orf141, S100A5, LPXN, SORCS2, USP16, EBPL, PLP2, RIF1, ANKRD50, MYDGF, ZNF384, NIPA2, CABCOCO1, TIGD2, FOXG1, BDH2, DLX1, SPCS1, USP28, PCSK1N, INVS,
MRS2, NHLRC3, STARD7, FAM161A, CRLF2, MAEA, PANO1, SLC8A2, TMC5, ANKRD34A, RPS6KB1, C10orf62, NBEAL2, GTF3C3, FCMR, PPP2R5C, HUWE1, TSC22D3, MED4, AFG2B, TESMIN, PIP4K2B, ARL6, GTF2H4, SLC37A2,
KBTBD7, RNF8, MCFD2, UCP2, DIP2B, EVC2, POGLUT3, CSNK1G1, PGAM2, LMTK3, RTN4IP1, RTL8B, ZNF383, SUGCT, WAS, TMEM263, TBC1D23, ZBED11, TMEM131, FBXW4, UPK3A, URGCP, FAM218A, FOXL2NB, LIN52,
TP53INP2, DACT3, RRP8, LRP6, CGAS, WDR4, NT5M, ZG16B, DOK2, SLF2, GIT1, FBXL9P, ZNF254, NOP58, CNGA4, UST, ENPP4, ANKZF1, MRPS28, APTX, GAL3ST2, IL17RB, HEXIM1, SSBP2, KCNN3,
NUCLEOLIN, HSD17B10, HNRNPAB, DYNC1LI2, ALG10B, FOLR3, LMTK2, SHC1, ZBED3, UROS, GIT2, SAAL1, ATP5F1B, KLHL35, FGF11, CABYR, B4GALT1, KHDRBS2, FANCB, PREB, TGM6, B4GALT7, LRCH4, GPR61, STRADA,
DAGLA, RBM12, SEMA4C, ERP29, TRAV18, TTC5, MTRFR, SEPTIN2, BMPR1B, AGAP1, PSME2, MYO1G, C3orf18, PDS5B, TECPR1, NECTIN2, STXBP3, DNAI7, IKZF5, TOMM7, PPP6R1, DENND5B, ABTB3, SCRIB, DEPDC1,
DNAH2, NDUFA2, RAB20, NBEAL1, MKRN2OS, IL4I1, RBM6, SOX18, DYNLT1, EXT1, TMEM138, CAGE1, ZNF367, GNA15, ZNF197, MYO1D, ASTL, ZNF433, MMD, LAMA3, SF3A2, TMEM88, ELP1, PACSIN2, CEP97,
ZNF674, DHX58, SAT2, RAET1L, ELAPOR1, ZNF382, FBXO43, SNX3, ATP10D, FANK1, SPTBN5, PIF1, FARSB, MTMR11, NPPC, KIRREL3, SLC25A27, LAMC2, CCL15, UNC13B, CASP3, RIPK2, USHBP1, C11orf16, GOSR2,
MFSD2B, C12orf60, SEL1L, SLC32A1, RBFA, VDR, MRPL34, HOMEZ, SHE, CD8A, AZIN2, PPP5D1P, CBLC, WASF1, MYPN, RRP1B, FBXO11, ZIC2, UBA52, CASP10, GPC3, SENP3-EIF4A1, RYBP, SELENOK, CPM,
DR1, UTP23, ZNF34, TEX261, SIRT4, PLEKHM3, ZNF333, PCBP3, SENP1, DHX57, PIWIL4, ABHD1, ANKRD37, CDH15, RAB11FIP1, CFTR, TBC1D15, LYPLA1, SLC67A2, NANOS3, RECQL, DPY19L4, GSDMB, PKN2, C8orf33,
FRMPD2, ATP5MF, PPIB, PWWP2B, MIPEP, COQ5, TIMP3, RITA1, MMUT, TULP3, KRTCAP3, SMURF2, DNAJC13, DEF6, RING1, PRR12, RASAL3, H2BC3, PTTG1IP, SARS2, TMEM268, GMPPA, GABRQ, TAGLN2, SPAG1,
CYP7A1, AREG, RPRD1B, DYNLT4, RTKN2, ULK1, SDCCAG8, ULBP1, ANKS1A, EXOC8, SIN3A, RAB3B, GOLGA4, MRPL17, RFTN2, TM6SF2, WSB1, RRAD, GMPR, CEBPB, SLC26A11, SP4, YWHAH, PI4K2B, NFATC2,
MEI1, TBC1D22B, DQX1, PYGB, STYK1, ADCK1, ZNF684, CABIN1, UTP6, SDAD1, WDHD1, KMT2D, RSPO3, CLK3, ZNF860, KDM5B, ZBTB45, RALY, TBC1D14, HPDL, PLAT, HACD1, ERF, RMDN1, SLC27A2,
ZDHHC6, SCIMP, P2RY2, ZNF207, RANGRF, TRIM56, RAD54B, SRGAP2, SFXN2, SDHA, PYM1, TTI1, ARNT, BECN1, TCN2, PAK2, DDX18, FTCD, SENP3, ECPAS, TMTC2, MAPK8IP3, MAFF, MLLT6, MED20,
ACBD7, RGS12, BMS1, SPTSSA, KCTD14, OPHN1, RBM42, DFFB, GSAP, ZMYND15, SCAMP5, OMA1, C2orf81, FAM222B, EIF2AK3, DLL1, CCL15-CCL14, GPRC5A, HTR1D, ZNF519, GPR4, LEKR1, SNRPD2, NAF1, FRAT2,
NCK2, NR4A3, SP8, PEX11A, CBY2, SIM1, RAD51, LRRC55, IFT38, LDOC1, ITGB8, NR2F2, DCAF7, WDR81, VMO1, CNOT4, PSMA2, EPOP, RHOB, SMARCAL1, LGALS8, IGSF9, WDR25, HTATSF1, RWDD1,
ZNF75D, CTSL, WDR83OS, PTBP2, CA12, ABHD17B, SNX7, CNNM2, MRPS31, UBE2G2, TWSG1, TIMM17A, SIPA1, PEBP1, EIF3A, POLR3D, TIAL1, TNS3, COX6B1, PLPP1, MTRR, RNF224, GPR21, PIGQ, NUDT7,
AZGP1, DHDDS, TXNDC5, DHX32, PIK3CD, VPS13C, UBALD1, AFG3L2, FHIT, DHX35, LARP1, TROAP, PTPRU, ALDH9A1, KCTD7, PSMD8, CFD, PALS2, RTN3, NAT10, SKP2, ATG4B, NME7, KATNBL1, CALCRL,
FAAP20, BTF3L4, MNDA, CLK2, MARVELD2, NKD2, XKR9, ODC1, ALOX15B, TRAV10, AP5Z1, SAP30, LRRC43, MDP1, RASSF4, ADA, FHL3, PCSK4, KCMF1, NUP155, JTB, HDAC6, GTPBP3, FAM151B, TERT,
RPS7, SERPINI1, TGOLN2, TSLIG3B, TSPO2, SLC16A2, STX19, DNAJC27, DHCR24, DDRGK1, PSMC5, ACBD6, DDX60L, TRAJ12, MGAT5B, TICAM1, MAFA, ZSWIM5, CCDC60, PLPP2, VSNL1, MRPL20, PRSS27, OXA1L, FAABTP,
UGCG, DTNA, TMEM86B, PYURF, NAT14, CEACAM5, SH2D3A, TMEFF2, SUOX, ZNF480, ZNF557, RABGAP1, CSNK1E, PLAUR, MISP, EID1, SLC25A42, HCN2, GFPT1, LCK, LRRK1, ANKRD42, ATP5MGL, C1QBP, PDGFC,
CHERP, PRAF2, SHB, H2AC7, TGIF2-RAB5IF, COPG2, LMNTD2, MIPOL1, ERN1, ANGPTL6, PSMB4, SNX10, PRDX6, MAPK3, INKA1, EPCAM, CDH24, SEMA6A, MCCC1, RAP2A, HESX1, HMX3, SCCPDH, POLB, EPO,
ADGRE3, RGS5, TBC1D20, CCNG2, ZNF740, TMEM38B, HIRA, VPS25, TRIM47, ZHX1-C8orf76, LRIF1, C6orf58, ZNF548, EIF2AK4, HNF4G, TTLL10, SMCO4, ZNF623, ZNF436, RNF138, CHURC1, INIP, TYROBP, C19orf47, SNX2,
FAU, CCAR1, CCDC66, TREM1, ETS2, FAM204A, ETFDH, TUBB4A, MAD2L1BP, KAT2A, CACNA1H, PLPPR3, ADAMTS9, PAX1, CDK18, LRIG2, COL7A1, ZNF675, MBNL2, ALG12, HCFC1, CARHSP1, RPS4X, SRP19, TNIP1,
OSGEP, BRPF3, EML6, ZNF83, MRPL41, ZKSCAN2, CDC27, APPL1, SPOCD1, ZCCHC4, RP1, ACBD5, ARSK, IFT20, TMEM41A, TSLIG3A, FAM221B, KLHDC4, PGS1, LRRC23, CHAC2, NOL8, VTI1A, TACC2, BRI3,
NEBL, RBM33, NOP16, PLAC1, ZSCAN2, STIM2, P2RX1, CD274, MTERF4, PRR5, RCL1, COG3, DDC, GRAMD2B, DNAAF6, INHBB, CAVIN2, PRCP, HAVCR1, USH1C, DIO2, PSORS1C1, N4BP2, METTL27, DHRS1,
ABCA4, RYR1, H2AX, SLC29A2, EED, PDS5A, HRH2, AKR1B1, PISD, SEC31A, NPAS2, DDX10, R3HDM4, TMIE, MED8, RAC3, SLITRK1, FZD9, ZNF286A, TCTA, TMEM70, PRR14, DOK4, AMOT, STXBP5L,
TRAM2, GLB1L2, ORMDL2, TMF1, ITPA, BANF1, PIK3R1, MEF2D, OLA1, STC1, CCNF, IRS4, NPC1L1, BTBD17, ING3, TFPI, TEPSIN, CELSR2, CHST12, HADHA, CLDN23, USP27X, LARP1B, PIK3R2, ABCA7,
NR2E1, TMED5, CLSTN3, TPM4, NEUROD1, NAGPA, SIRT2, CCAR2, MOCOS, PCGF2, CPEB3, SIVA1, GLYATL2, FBXO47, GGN, ZNF668, ZHX3, FIG4, PRRC1, MAMSTR, DDX28, CBX2, PPP1R14C, RBM43, ZNF749,
ATP8B2, DNAH3, SRRD, KAT7, ENDOV, UBL5, PHF1, KLHDC10, RAB40C, MAP3K14, GPRIN1, SLC45A4, GPN2, THOP1, CCDC14, RREB1, PIMREG, TSHZ1, HERC1, CLCN3, C4orf36, MIXL1, NRG2, TRAF7, CDAN1,
MARCHF9, INPP5F, FCER2, RNF38, CDK1, TRIM55, UBA6, GPR63, ACADVL, ATF2, MYORG, TTC14, TRIM6-TRIM34, PHF5A, FSCN1, ALKBH4, DLL3, SACK1E, MICOS13, ADCY10, TMEM201, RTCB, RP2, SNX18, LATS1,
GALNT7, VOPP1, PDSS1, TMUB2, AR, MECR, DBX1, ZNF35, PDIA2, HAND2, GCH1, HTR1B, MMP16, SBK1, EVX2, MIB1, ZBTB17, NUFIP1, POLQ, C8G, NAA20, CD80, HBE1, GYG1, SLK,
UGT2B15, TMEM59, SYNCRIP, DHDH, RFNG, BIRC6, RAB25, PFDN2, S100A16, ADK, SLC15A1, BLOC1S2, PDIA3, FCHSD1, ZNF79, CLDND1, HMGA1, ZNF425, AMPD3, ZNF555, INSM1, MICOS10-NBL1, SDHC, DUSP19, SMARCC1,
MESD, GRWD1, AASDH, RASD1, RO60, KLHL33, SAMHD1, ARL8A, SLC25A53, MCU, DHX40, DGKD, MRM2, ADAR, HPCAL1, SLC35D4, EREG, BOC, TACO1, SLC9A7, NGDN, TGFBR3, PEPD, RAB27A, CAMP,
TLN2, DMXL2, ADORA2A, PITPNC1, SF3A1, CALCOCO1, NRP2, MED18, DCAF15, PAN3, INSIG2, TMPO, TIMM8B, DET1, BLMH, PHAF1, RSRC1, TMEM14C, CCDC18, DNAH8, AZU1, C9orf78, TIMELESS, HPSE2, CTF1,
CDKN3, INHBE, EEF2, ZNF398, BTF3, CNBD2, NDUFS1, SH3BP1, ATP2C2, DRG2, SCAPER, ZSWIM6, MOAP1, R3HDM2, NEUROG3, CADM2, NVL, PSMD5, CDC42EP1, PTHLH, ARRB1, KIF27, SIT1, CCDC127, NT5C1A,
MCMBP, EPHX3, NFE2L3, CD59, MRPL55, NMBR, WDR90, PSMB1, FBXW5, CMAS, ZNF580, CDIN1, SMC1A, IGHV3-23, NADK, SPIRE2, ERBB4, STIMATE-MUSTN1, ZNF691, SEM1, ZNF491, ANAPC15, ULK3, OSBPL1A, SMCR8,
TRABD2A, FBXO33, E2F5, ARID4A, RBBP9, PPP2R5D, ARHGAP28, CXCL3, MRPS35, LIN7C, LNP1, DSCAML1, CPQ, SH3RF1, NPB, KLF3, TMEM11, IL6, NDUFB10, ITGA6, EIF3K, KIAA1328, SHFL, CEP170, ARL3,
FBL, CNPY4, TOP6BL, ENHO, CNOT6L, RPL7, DMPK, MINK1, EHBP1, TRAK2, SDF2L1, BRPF1, LYAR, SLC9A5, UBXN10, BACE2, SNRNP40, ARHGAP18, TMX2, SYVN1, FZD3, DUSP13B, NEMP2, VAMP1, ZNF706,
ANO8, H2BC15, C3orf85, RDH5, SLC39A8, WDR44, ZNF709, DKC1, PIP5KL1, TAF6L, STARD3NL, CDC40, ABL2, CTTN, RIMOC1, GCA, FZR1, IRF5, VPS18, SYT2, EIF6, MEGF8, FAM234A, B9D2, YY2,
FECH, PTRH2, DGAT1, LTF, PFKL, ARHGAP22, SHROOM4, PTGES3L, SLC7A5, NECTIN4, APOE, KLHL24, BNIPL, WDR45B, ADNP, NRXN2, TOR2A, PEDS1, TYW5, RPL36A, PAFAH1B1, RAB13, MTMR9, UBE2W, SCO2,
EDEM1, SKAP2, STK17A, EHMT1, ARK2N, CEP44, PRKAB1, EEF2KMT, LONRF3, ZNF221, PSMA7, BPTF, DESI2, MYO6, GOLPH3, RPS4Y1, RALGPS1, IL19, TIMM44, C2CD2L, CHD6, AP1S2, RSPH9, DIMT1, DGLUCY,
C2orf69, CRK, TRIM27, LYSMD4, RNF220, ZNF880, NF2, ZDHHC20, LOC730098, HSD3B1, CASC3, GNE, MOB3C, MKRN2, CAMK2G, NAGS, SLC7A3, CRIM1, PRRG1, MIB2, QTRT1, PHF20L1, CARF, PLA2G4A, RNF216,
CYP1A1, TTLL7, SEPHS1, LRRC61, SKIL, HIGD2A, EBNA1BP2, PDE6A, UBA1, CCNH, NKAPD1, RTN2, LIMA1, AIFM2, THAP4, NHLRC2, KDM2A, SLC25A24, USP9X, LPL, ATG10, DLGAP5, PARP4, SH3GL1, MED22,
ZNF582, FOXL2, RRP9, ZNF443, SLC66A2, GPR174, BCLAF1, CAND1, CRTC1, DNAAF5, C5orf47, CNTLN, ALDOC, ACTR10, ZNF20, SIRT3, TMEM45B, PCDHGA7, HLCS, PPP2R3C, TET1, CSNK1D, PARD3, ZNF543, CCDC15,
KRT15, IFIH1, ZNF721, FXYD1, MBD1, ATP5PO, APOBR, MAU2, TUBD1, ARSD, LOXHD1, SYT13, MEST, GNG8, BMP8A, EFCAB12, HNRNPD, MAPKAPK3, PDE4D, KLHL11, POT1, UBTD2, CALM1, LYPD1, WIPF2,
CACNG5, SP3, PPP2R3B, CREB3L1, ASB13, FUS, PCNX2, UBE4A, LSM8, TBC1D8, ARG2, CD22, BRD9, RNASEH2C, TTLL6, FLVCR1, SNRPG, RNF207, CHEK2, RNF215, ZC3H14, ZSWIM3, MRPS21, BPGM, CFAP73,
CXCL12, TNC, NIP7, YWHAE, RBM19, ENKD1, SLC2A14, ACTL6A, SIM2, EFNA3, NFKBIZ, ZNF628, MCM7, FJX1, IL17RE, DPPA4, PRR13, BRWD3, ZNF182, MAZ, GPALPP1, RASGRP4, TWF2, CYB5A, AKAP7,
WDR91, PRUNE1, HRCT1, NUDCD3, MARCHF5, ZMPSTE24, MOSPD1, MFSD1, GARIN5B, ALG8, EEA1, NME1, ZNF257, RAB34, ORC2, TESPA1, CHMP7, UBXN6, MMP10, FNBP1L, METTL25, CDC42, PTMS, RNF168, FARP2,
DOCK2, PPP1R3B, FAM171A2, INTS2, SPSB2, SF3B4, CEP20, HPCAL4, TRIM6, DOHH, LRRC27, SAP30L, WIPF1, AKAP12, SERAC1, PCDH10, RXFP1, C5orf63, CGB7, FAM76A, MRPS34, MRPS18A, SORT1, SPATS2, CISH,
CCDC57, PIK3C2B, TUBA1B, MDK, VPS13B, ASGR1, SERPIND1, WDR45, OSR2, TMEM223, CMTM3, DAZAP1, LCAT, ENOPH1, PDE11A, JAGN1, GJC1, ZNF274, TMEM231, SLC35F5, SLC28A1, ASNSD1, CH25H, MFN1, STAT1,
MECOM, TGM2, CBL, NDUFB9, ACAA1, LHX9, AOX1, KLF11, CCDC8, SLC5A3, CCDC51, SCMH1, ZPBP2, MRC2, DDX39A, SUGP1, ROR1, MCM9, ZC3H12C, RNF185, WDSUB1, EXOC1, SLC4A1AP, MTSS2, RSPO2,
NUDT16, SLC35E1, HNRNPLL, ERI2, PROZ, GPD1, MFSD11, ABHD14A-ACY1, RAB3IP, TLR10, UPRT, TACR2, B3GNT3, TMEM185B, FKBP1A, KRT5, SPATA6, RHOG, CUL5, SLC71A2, LNX2, PLA2G4C, MINDY4, MDC1, TNRC18,
FAM124A, GAMT, CTPS1, NKD1, DCUN1D2, TNFRSF21, PDCD5, BZW1, PCID2, CYP2E1, TENT2, SIDT2, ADISSP, GTSE1, ZZEF1, PTPRS, CTNNBL1, LMBRD2, SMARCA5, SKAP1, FER1L5, USP36, SRGAP1, KLK11, BRD7,
NTF4, ZNF48, GASK1A, PMP22, ZNF707, DYNLT2, SMAD2, DDB1, SERPINA11, TMEM218, INO80, NPRL2, AGA, CCDC89, MTOR, CORO6, SNURF, KRT222, SLC39A7, F7, MRPL44, HYAL1, CCDC87, TRIM62, PAK5,
NRN1, RTCA, MUC2, METTL14, MUC1, PLRG1, ATAD5, DOCK9, NEK5, ZNF775, MFNG, TDG, TSEN34, LCA5, CLEC16A, SAMD5, MRPL52, NTRK1, RPS6KL1, CFAP410, HACD4, GMDS, AURKB, IQCE, GREP1,
ZC3H15, POU4F2, PEX10, TRAJ42, DLX4, ELL, KIAA0513, NCOA2, BTBD9, PPP1R3G, KIF2C, DNAJC25-GNG10, GALC, XPA, HSPA1A, C2orf76, USP13, TUBB, TRBJ2-5, RSBN1, FBXO6, FASN, ZNF615, ZNF184, GTF3C5,
SLCO2B1, NAA30, ARL6IP5, LIMD1, CLUL1, IFT80, STK36, RPRD1A, HEXB, JRK, SERPINB1, DEK, MX1, MAPKAP1, N4BP2L2, RC3H2, CKLF, SYN3, ART5, MAD1L1, PSCA, DIO1, SHMT2, MYEOV, YPEL3,
CCDC157, POLR3K, ANKHD1, ULK4, HIVEP1, ZNF354B, C4BPB, DDX60, NLRC5, MTMR8, CKS1B, SNRPB2, CDK2, WASHC3, ARHGEF17, GAN, ENTR1, RAB2A, UTP14A, SRC, RILPL1, PHYKPL, TRBJ2-1, SLC22A17, MEGF11,
PCCA, SLCO4C1, ZBTB10, ZFP36L1, SLC25A18, GNPDA2, CCT6A, METTL25B, BAD, FGFR1, CCDC24, C11orf68, TRADD, FBXL8, ITGA2, STK4, SPPL3, DHRS4, TMEM59L, TMC7, ASB9, HPS1, ELF4, ZNF18, TBL1Y,
ZNRD2, RSRC2, UNC5A, FCHO1, MRPS27, TMEM182, RAB10, TACSTD2, ITGB7, NUPR1, IFTAP, SCML1, NDUFS6, TRMT13, ISOC2, PSEN1, C11orf98, FASTKD1, MAFG, ACTR1B, SLC1A1, ACAT1, YTHDC2, GSTM4, SPTBN4,
THAP10, TACC3, LCLAT1, ZNF226, TNFRSF18, LRRTM1, IFNL3, CPPED1, B4GAT1, CLU, HLA-G, USP24, ZBTB22, ADAM9, SGO1, SUMO3, TBCE, RABEP2, CFAP95, IFI27L2, FRG1, TENT5D, MYL6, ZWINT, POP5,
HTATIP2, METTL2A, C1QC, PRPF19, FGFR4, ADAD2, DDOST, CDC20B, ADHFE1, UCN2, PRIMPOL, KLHL42, FGD2, ADGRF3, GJA1, ZNF827, PLEKHG2, EMC9, DCAF13, ZNF181, TP53BP2, INSL4, WNT2, PTPRH, DPP3,
DCDC2, UPK3B, TFAM, TP53I13, PAPSS1, IGLJ6, ENTPD5, PLCH1, PHF3, DNAJC25, NUDT15, KLHL4, SYT5, RAMAC, AMDHD2, TMCC1, GABPB1, CFAP99, FCHO2, AKAP3, ERAP2, PPP1R13L, NOTCH4, CES1, PDZD8,
AP1M1, SULT1E1, CASP8, FGD4, CFAP54, PCDH8, GOT1L1, PRRC2A, PRPF4, RABEPK, VPS39, P2RY1, SFXN4, ASB7, KPNA6, SLC31A2, DNAH12, P3H4, DPH3, DCXR, PPP1R2, FRS3, ZNF608, CEP89, NKX2-5,
CAT, LY9, GNPTG, NFATC2IP, ZNF410, BHLHA9, RBBP4, WDR19, METTL13, G0S2, AMN1, MMP25, AFF1, SF3B3, CLPTM1, CDC37L1, SIGMAR1, LTAP1, NPY2R, EEF1G, EPSTI1, G6PC3, ELOVL7, FBXO28, KREMEN1,
FN1, UBQLN4, ZNF14, SLX9, DPP4, KCNK1, TBC1D31, SERGEF, PHOX2B, TRMT1, ZBED10P, RNF13, ABLIM2, TRPV3, PLPPR2, ZNF597, FASTK, PRR35, SFMBT1, TNFRSF10D, PROSER3, PARD6A, TENT4B, INTS6L, AXIN2,
KIF5A, COPB1, PLEKHG4B, CDCA4, HSD17B8, OLIG2, BCKDHA, KCNQ2, LAP3, HOMER2, SRD5A3, ORMDL1, RB1, EML2, TSPAN10, CACNG6, FAM111A, NAA50, CELF3, GET3, NUP205, FOXRED2, MS4A7, BIRC3, CCT7,
ALDH7A1, DAP, ARHGDIB, C14orf132, NEFH, PDCD1LG2, ENDOD1, BLVRA, FOS, PSPC1, ZNF497, TMEM254, PUM1, GOT1, RNF43, SPAG7, AKIP1, NT5DC1, CHML, GAA, ACTR5, FN3KRP, OTUD7A, IGLV4-69, GPAA1,
CRIPAK, HCFC1R1, IL17F, CDC14B, HEPACAM, AIG1, MID1IP1, SRXN1, ODAD1, EFCAB14, POLR3C, PGCKA1, ZNF319, CPNE2, FIGN, GET1, CTHRC1, CPSF4, C5, PIGBOS1, CATSPERD, CGREF1, MRPL12, DNAJC30, SNRPA,
NCOA6, GALNT5, ALLC, RRAGA, BRCA2, FOXO1, HES1, UIMC1, ANXA5, NHERF1, NCOA4, CLGN, SAYSD1, HIGD1A, SOHLH2, CFAP61, CCDC28B, MASP2, ANKRD23, MCM8, AFAP1, BRD4, UBE2Z, FRMD3, AGBL3,
C1QTNF6, IGFBP3, UTP3, CDC23, GDPD1, CEBPA, PTPN13, POU3F2, IGSF9B, CALM3, TM7SF3, SHOX2, METTL23, TRMT61B, CHCHD1, KLHL22, ZNF808, IRX1, ATPSCKMT, MAGOHB, ZNF726, TFF1, INPP5K, THNSL1, CAPRIN1,
SNRPA1, ZNF263, PTPN21, SMIM13, PTK2, FANCM, VAPA, PCMTD1, IPO11, LIN28A, DVL1, GCNT3, DNAJA2, ABCB1, GAL3ST3, ATXN7L1, LRBA, TRAPPC2L, CRELD2, SPATA17, PHIP, HDGFL2, TMEM67, SRSF11, ARMC10,
ZNF10, PTCD2, KDSR, FCF1, UQCRC2, CLNS1A, TMEM121B, KRT8, ACTRT3, HDAC8, CYP3A43, DHFR2, ERV3-1, BLOC1S5, QDPR, C19orf12, CSMD2, CANT1, SH3KBP1, DPM1, OXCT1, KLRK1, USP8, TAF1A, MLX,
PIGM, ADAMTS10, RNF115, YDJC, MKNK1, TMT1B, CA2, TIMCC, FHDC1, CEBPD, LAMP2, CD93, NRIP3, HHIPL2, DDHD1, ELAPOR2, RPL23A, DNAAF3, CNTROB, TNFSF12, CCSER2, PMAIP1, SPRING, PRMT7, TMEM141,
ETHE1, IFI27L1, PIGF, VPS4A, R3HDML, CYC1, SMIM10L2B, IQCB1, TIMP2, NMUR1, ARL4D, PWWP2A, ZNF180, GALR3, H4C1, TIGD5, TXNDC16, CAPN5, PWWP3A, TMEM102, HMGN4, MX2, OPA1, H2BC26, CHST4,
IP6K1, ATOSA, ABCC10, DHX16, LACTB2, PTGES3, SPSB4, CHST11, MRPL45, TRAPPC9, HECW2, TREX2, GRPR, TUT4, TMSB15A, ATG7, HOXA6, ZNF490, CFAP36, ZBTB8B, TCP11, FDPS, CDK16, RBM3, GABRE,
FAM131A, MGRN1, PSME3IP1, PIH1D1, CNOT10, GTF2H3, SLC25A13, CD300A, BARD1, AMT, LYPD6, TRMT2B, FGA, LIPT1, KCNG1, TTLL4, CENPU, GTF2E2, NMRAL1, RHBDD3, TMEM131L, TICRR, HSD17B3, DORIP1, DCLRE1B,
LCOR, MYD88, RFT1, SYNDIG1, IFI30, SPTSSB, HNF1A, BORCS7-ASMT, ARFGAP1, ARHGAP4, TMEM115, PTCD1, TIMM9, ZNF16, FBXO36, ATP6V0C, MARCHF8, IGLV10-54, LRRC40, MEX3D, RHEBL1, ZNF705A, USP35, HIBADH, GRHL3,
CFAP97, CCDC146, CSNK2A1, SPRYD7, MKLN1, FAHD1, ZEB1, SPP1, HSD17B1, KRT19, RPL13A, FADD, MBD5, PLEKHH2, ATM, TRIM41, RHOH, NFKBIA, COPZ1, MTMR7, TMEM98, CIB1, RAPGEF2, HAND1, DCAF8,
REP15, GADD45G, ENO3, ADORA2B, ST6GALNAC5, MAPK1, BMI1, LRRC28, DIAPH1, GLRA1, SMIM1, FBXO38, GNG4, AKR1B10, CDKAL1, CIMIP2C, TIGD1, TTC16, ARID4B, GRIN1, IFI35, ADAT2, GLCCI1, VASH1, CCNO,
TCEA2, TMEM26, RFESD, TBC1D13, MFSD6, SP2, ITFG2, SOX14, AGAP2, SLC39A5, ISCU, SFTPB, TGFBI, CARMIL2, ATP5F1A, EEF1E1-BLOC1S5, TFAP4, DNAJC1, CDC25B, MDH2, SPOP, RAPH1, ZNF280A, RASA1, YJU2B,
NAALADL2, TBC1D10A, CSF2, COL23A1, EID2B, LLPH, APOA5, DTD2, TMCO4, SLC66A3, LRRC59, NRBP2, TRUB2, HSD3B7, TRAF3, SRI, CFAP298, LYRM7, ITGB2, ZNF518A, MINDY1, ADD1, SH2D5, CAPS2, MICALL2,
THADA, ANKRD60, BAIAP3, C7orf33, DRC4, ZNF394, PRKCZ, BAK1, SLC35G1, ODR4, NCR3, CASP2, COQ2, VIL1, SLC30A4, EYA3, CD2AP, SART1, COL6A2, COA6, COX7B, TENT5C, C1orf74, RIPK1, LRRC32,
ATP13A2, MEPCE, IL17B, OSGEPL1, PERCC1, BRAT1, MERTK, FBXL4, TMEM68, PCYT2, SNX17, SYCE2, XRCC4, SGSM1, TTLL1, INAFM1, PORCN, ARFRP1, DIABLO, PGBD2, MAPK8, RBM14, NUDT5, LRP4, CKB,
B3GNT4, C2, RDH11, KLRG2, BLTP3B, KANK4, CISD1, OTUB2, NTAQ1, NFKBID, PPM1G, DYNC1LI1, SH3RF2, IGF2BP3, ZC3HC1, RASL11B, JMJD4, PPM1K, IDE, ZNF680, PIK3AP1, HAUS4, ELAVL2, ATP7A, UBE2K,
SKA3, GPR85, C8A, CEBPZ, RTKN, C4A, PABPC4, CLTCL1, ACAP1, HOXA13, CPT1C, KIF11, NPC1, RTP4, ATRNL1, ZNF385A, HMCES, COX5B, VMP1, FGFR3, SOX8, TEDC1, CORO1B, ALDH3A1, RNF11,
ALKBH5, SZRD1, RPL38, SMG7, KLHDC3, RNF113A, TLCD2, RBM47, STXBP5, PPP2R2A, GGH, ARMC9, MDM4, PRR29, MED15, ESF1, SERPINB5, GPBP1L1, ATG9A, TPR, PRR19, SERINC4, ABHD4, NANOG, FANCL,
MON1B, MRPL40, ATF7-NPFF, NEURL1, THUMPD2, GDI1, SLC25A35, KLKB1, PFKFB3, TARS3, ATXN7L3, HECTD1, LCP1, TMEM208, PIEZO1, OTUD6B, HSPH1, ANKLE2, SCIN, CASZ1, PDE6B, FGF8, RBM23, HEATR1, SLAMF8,
SARNP, NUDT1, MPZL3, ZMYM2, SPATA24, VAMP8, RAB43, AKIRIN2, ZNF213, ZNF587, SFTA3, DOCK5, NOL3, WDR93, ACTA2, SCLY, ARK2C, PMIS2, GFUS, SPINT1, KIF16B, PEX26, LIN37, ANKRD6, KDM8,
POLR1A, IFFO2, DYDC1, LYSMD1, IBA57, DDN, OBSL1, CFAP300, A4GALT, EMD, MAMDC2, GMPS, UBR4, PCED1A, HRH3, ANAPC5, HLA-DQA1, SETX, ZNF135, AFTPH, EML5, GOLGA7, NCAPH, TMEM41B, GLT8D1,
COQ6, CA14, SLU7, ACBD4, ZFP28, MBD3L1, RBCK1, WDR20, KDELR1, NKX2-6, P2RX4, LRRC3, SERPINA1, WASHC2A, MRFAP1L1, KIAA0586, ECT2, TTC21A, MRPL30, KRCC1, NDUFB7, RIC8A, RNF7, CACNG8, SMOX,
APEX1, ZCRB1, PNPLA2, RIT1, CGRRF1, DNAJB11, WASF2, UGT1A6, TCF3, CNTFR, TNPO1, PYROXD2, GID4, ZNF599, VNN2, TRIM25, MED23, NEUROD4, LRP10, GRIK4, ATP23, GAB2, UBB, LAG3, AGPS,
AKR7A2, MAN1C1, R3HCC1L, CHD1L, HNRNPUL1, PACS1, LYPLAL1, EVI5, DEPDC4, COMMD3, HSF2BP, ILF3, KCNE2, RFWD3, SKIDA1, STUM, CDK12, WDR89, RTRAF, RNF123, DISP2, TMEM117, NINJ1, WWC3, LRRN2,
TAP2, PSMD7, HCCS, NAA10, KCNH4, ODAD4, PAXIP1, NPAS1, ORM1, ZMAT4, CDR2L, TOMM70, FBXO32, ANKRD28, ZFTRAF1, PNPO, STIM1, VTI1B, PHF12, UBE2A, NSG2, SLC9B1, XK, SLC2A1, G6PC1
